Organism: Danio rerio
Source: Alliance of Genome Resources disease annotations
Evidence codes: IEA electronic annotation

Associated genes (2):
- disc1 (DISC1 scaffold protein): implicated via orthology, IEA based on DISC1 (Hsa)
- slc25a12 (solute carrier family 25 member 12): implicated via orthology, IEA based on SLC25A12 (Hsa)

Disease: Asperger syndrome
An autism spectrum disorder that is characterized by significant difficulties in social interaction, along with restricted and repetitive patterns of behavior and interests. It differs from other autism spectrum disorders by its relative preservation of linguistic and cognitive development.
Identifier: DOID:0050432
Synonyms: Asperger's disease; Asperger's diseases; Asperger's disorder; Asperger's syndrome; Asperger disease; Asperger disorder
Parent terms: is a autism spectrum disorder; is a syndrome
